Gene set: low-density lipoprotein particle clearance
Species: Homo sapiens
Database: Harmonizome dataset GO Biological Process Annotations 2015
Description: The process in which a low-density lipoprotein particle is removed from the blood via receptor-mediated endocytosis and its constituent parts degraded. (Gene Ontology, GO_0034383)
Link: http://amigo.geneontology.org/amigo/term/GO:0034383
Set type: biological process

Genes (8):
HMOX1, ADIPOQ, APOB, DGAT2, EHD1, SCARB1, LDLR, CD36
